TERPYRIDINE
Homo sapiens, DGIdb

Targets (8):
- HSP90AA1 (heat shock protein 90 alpha family class A member 1): DTC
- BAZ2B (bromodomain adjacent to zinc finger domain 2B): DTC
- ALPI (alkaline phosphatase, intestinal): DTC
- KDM4A (lysine demethylase 4A): DTC
- ALPG (alkaline phosphatase, germ cell): DTC
- TP53 (tumor protein p53): DTC
- CCR1 (C-C motif chemokine receptor 1): DTC
- ALPL (alkaline phosphatase, biomineralization associated): DTC
